Term: ectodermal dysplasia
Species: Homo sapiens
Database: DISEASES (Jensen lab), knowledge channel; confidence from 1 to 5
Description: A syndrome characterized by abnormal development in 2 or more ectodermal structures (hair, nails, teeth, and sweat glands) without other systemic findings.
Identifier: DOID:2121
Synonyms: ACC; anhidrotic ectodermal dysplasia; anhidrotic ectodermal dysplasias; anhydrotic ectodermal dysplasia; anhydrotic ectodermal dysplasias; aplasia cutis congenita
Parent terms: is a syndrome; is a Skin Abnormalities; is a Genetic Skin Diseases; is a Multiple Abnormalities
Child terms with annotated genes: pachyonychia congenita (5); cranioectodermal dysplasia (4); Adams-Oliver syndrome (6); cardiofaciocutaneous syndrome (4); Ohdo syndrome (1); junctional epidermolysis bullosa with pyloric atresia (3); Schinzel-Giedion syndrome (1); ankyloblepharon-ectodermal defects-cleft lip/palate syndrome (1); dermatopathia pigmentosa reticularis (1); scalp-ear-nipple syndrome (1); Ellis-Van Creveld syndrome (2); Clouston syndrome (1); cartilage-hair hypoplasia (1); hypohidrotic ectodermal dysplasia (6); focal dermal hypoplasia (1); Neurocutaneous Syndromes (10)

Genes annotated directly: confidence 5, MedlinePlus (12):
EDA, EDAR, EDARADD, GJB6, IKBKG, KCTD1, KRT14, NFKBIA, RMRP, SETBP1, TP63, WNT10A

Further genes annotated to more specific terms (36):
ARHGAP31, ATM, BRAF, DLL4, DOCK6, EOGT, EVC, EVC2, GNAQ, IFT122, IFT43, ITGA6, ITGB4, KAT6B, KRAS, KRT16, KRT17, KRT6A, KRT6B, KRT6C, LIFR, LZTR1, MAP2K1, MAP2K2, NF1,
NF2, NOTCH1, PLEC, PORCN, RBPJ, SMARCB1, TSC1, TSC2, VHL, WDR19, WDR35
